ABI2 (Homo sapiens): relations recorded in MSigDB transcription factor motif sets

ABI2 has its expression controlled by AHR; E2F1; EGR1; EGR2; EGR3; HIF1A; MAZ; NRF1; PAX4; REPIN1; RFX1; SP1.